Organism: Danio rerio
Source: Gene Ontology annotations
Aspect: biological process
Evidence codes: IEA electronic annotation; IMP mutant phenotype; ISS sequence or structural similarity

Genes annotated directly (5):
- cox7a1 (cytochrome c oxidase subunit 7A1): involved in, IMP PMID:38701784; IEA
- cox7a2b (cytochrome c oxidase subunit 7A2b): involved in, IEA
- cox7a2l (cytochrome c oxidase subunit 7A2 like): involved in, IMP PMID:32496654; IEA
- scn1lab (sodium channel, voltage-gated, type I like, alpha b): acts upstream of or within, IMP PMID:27066534
- uqcc2 (ubiquinol-cytochrome c reductase complex assembly factor 2): involved in, ISS

Further genes annotated to more specific terms (3):
- lyrm5b (LYR motif containing 5b)
- lyrm5a (LYR motif containing 5a)
- smn1 (survival of motor neuron 1, telomeric)

GO term: regulation of oxidative phosphorylation
Any process that modulates the frequency, rate or extent of the chemical reactions and pathways resulting in the phosphorylation of ADP to ATP that accompanies the oxidation of a metabolite through the operation of the respiratory chain. Oxidation of compounds establishes a proton gradient across the membrane, providing the energy for ATP synthesis.
Identifier: GO:0002082
Synonyms: OXPHOS
Parent terms: is a regulation of aerobic respiration
Regulates: regulates oxidative phosphorylation
Child terms with annotated genes: negative regulation of oxidative phosphorylation (2); positive regulation of oxidative phosphorylation (1)
